Organism: Homo sapiens
Source: GenCC gene-disease validity submissions

Genes (2):
- ZIC3 (Zic family zinc finger 3): moderate (x-linked, Ambry Genetics); strong (x-linked, Genomics England PanelApp); definitive (x-linked, G2P); strong (x-linked, PanelApp Australia) PMID:20452998 PMID:27406248
- FANCB (FA complementation group B): strong (x-linked, Genomics England PanelApp)

Disease: VACTERL association, X-linked, with or without hydrocephalus
Identifier: MONDO:0010752
